Organism: Homo sapiens
Source: MSigDB 2026.2.Hs, GO molecular function

Members (16):
- GHITM (growth hormone inducible transmembrane protein)
- LETM1 (leucine zipper and EF-hand containing transmembrane protein 1)
- SLC17A6 (solute carrier family 17 member 6)
- SLC17A7 (solute carrier family 17 member 7)
- SLC9A1 (solute carrier family 9 member A1)
- SLC9A2 (solute carrier family 9 member A2)
- SLC9A3 (solute carrier family 9 member A3)
- SLC9A4 (solute carrier family 9 member A4)
- SLC9A5 (solute carrier family 9 member A5)
- SLC9A6 (solute carrier family 9 member A6)
- SLC9A7 (solute carrier family 9 member A7)
- SLC9A8 (solute carrier family 9 member A8)
- SLC9A9 (solute carrier family 9 member A9)
- SLC9C1 (solute carrier family 9 member C1)
- SLC9C2 (solute carrier family 9 member C2 (putative))
- SLC9D1 (solute carrier family 9 member D1)

Gene list: GOMF_POTASSIUM_PROTON_ANTIPORTER_ACTIVITY
potassium:proton antiporter activity
Exact source: GO:0015386
